Organism: Mus musculus
Source: TFLink, small-scale evidence

Targets (13):
- Atp6v1e2 (ATPase, H+ transporting, lysosomal V1 subunit E2): inferred by curator [TRRUST]; PMID 10799595, 29087512
- Ccna2 (cyclin A2): inferred by curator [TRRUST]; PMID 19264965, 29087512
- Cdkn1a (cyclin dependent kinase inhibitor 1A): inferred by curator [TRRUST]; PMID 12438259, 29087512, 11584018
- Cdkn1b (cyclin dependent kinase inhibitor 1B): inferred by curator [TRRUST]; PMID 19332113, 29087512
- Dctn6 (dynactin 6): inferred by curator [TRRUST]; PMID 29087512, 11969263
- Fam89b (family with sequence similarity 89, member B): inferred by curator [TRRUST]; PMID 17015474, 29087512
- H4c14 (H4 clustered histone 14): inferred by curator [TRRUST]; PMID 29087512, 12891711
- Myc (Myc proto-oncogene, bHLH transcription factor): inferred by curator [TRRUST]; PMID 29087512, 18356167
- Ncam1 (neural cell adhesion molecule 1): inferred by curator [TRRUST]; PMID 7910552, 29087512
- Pdgfb (platelet derived growth factor subunit B): inferred by curator [TRRUST]; PMID 12101240, 29087512
- Pola1 (polymerase (DNA directed), alpha 1): inferred by curator [TRRUST]; PMID 12665598, 29087512
- Rtl1 (retrotransposon Gaglike 1): inferred by curator [TRRUST]; PMID 29087512, 9218488
- Runx2 (runt related transcription factor 2): inferred by curator [TRRUST]; PMID 29087512, 17060321

Transcription factor: Cux1 (cut-like homeobox 1)
